Organism: Homo sapiens
Source: Harmonizome dataset DISEASES Curated Gene-Disease Association Evidence Scores 2025
Set type: disease
Association: gene-disease associations by integrating evidence from manual literature curation
Measurement: association by literature curation

Genes (88):
IL6ST, LACC1, RBPJ, CARD14, CD5, CD2, MCF2L, DOT1L, PTPRC, IRAK1, BLK, HLA-DPB1, IL2RA, IL2RB, HLA-DRB1, IL6R, TRAF3IP2, NFKBIL1, TNFAIP3, REL, TLE3, IRF5, FAS, C5, GDF5,
GATA3, KIF5A, SLC2A9, RCAN1, STAT4, RUNX1, MIF, IL2, IRF8, TNFRSF14, CCR6, CD40, FCGR2B, FCGR2A, PRKCQ, IL6, CCN6, ASTN2, CD58, PTPN22, HLA-DQA1, SPRED2, IL13, RASGRP1, SLC11A1,
TNF, ANKRD55, TAGAP, AFF3, IL21, HLA-B, HLA-A, HLA-G, CD247, CD28, HLA-DQB1, NCOA3, CTLA4, UBE2L3, PXK, ALDH1A2, TRAF1, TRAF6, IL23R, ARID5B, PRDM1, IKZF3, ZFP36L1, PADI4, PTPN2,
ABCG2, CCL21, COL11A1, IL12B, PIP4K2C, POU3F1, HLA-C, TYK2, SAA1, SAA2, HPRT1, PRPS1, TTR

Set: Arthritis
Arthritis (from Greek arthro-, joint + -itis, inflammation; plural: arthritides) is a form of joint disorder that involves inflammation of one or more joints. (Experimental Factor Ontology, EFO_0005856)
